phosphatidylcholine binding
Xenopus laevis, Gene Ontology annotations

Binding to a phosphatidylcholine, a glycophospholipid in which a phosphatidyl group is esterified to the hydroxyl group of choline.

Identifier: GO:0031210
Parent terms: is a phospholipid binding; is a cation binding; is a quaternary ammonium group binding
Aspect: molecular function
Evidence codes: ISS sequence or structural similarity

Genes annotated directly (2):
- esyt2.L (extended synaptotagmin-like protein 2 L homeolog): enables, ISS
- esyt2.S (extended synaptotagmin-like protein 2 S homeolog): enables, ISS
